Gene set: SMYD2
Species: Homo sapiens
Database: Enrichr library BioPlex 2017
Set type: proteins that physically interact with the named protein or belong to its complex
Resource: http://bioplex.hms.harvard.edu/

Genes (10):
- TXNDC9 (thioredoxin domain containing 9)
- FOXP3 (forkhead box P3)
- CCSER1 (coiled-coil serine rich protein 1)
- GOLGA4 (golgin A4)
- CPSF4 (cleavage and polyadenylation specific factor 4)
- ZNF408 (zinc finger protein 408)
- NPPA (natriuretic peptide A)
- ZFC3H1 (zinc finger C3H1-type containing)
- CELA1 (chymotrypsin like elastase 1)
- JPH4 (junctophilin 4)
